Gene list: Microgametophyte
Species: Homo sapiens
Database: Enrichr library Jensen TISSUES
Set type: genes or proteins expressed in a tissue or cell type
Resource: http://tissues.jensenlab.org/

Genes (16):
- AP1M1 (adaptor related protein complex 1 subunit mu 1)
- CD302 (CD302 molecule)
- DCLRE1A (DNA cross-link repair 1A)
- DGAT2L6 (diacylglycerol O-acyltransferase 2 like 6)
- DOLK (dolichol kinase)
- GON4L (gon-4 like)
- KLC1 (kinesin light chain 1)
- NEDD1 (NEDD1 gamma-tubulin ring complex targeting factor)
- PIGK (phosphatidylinositol glycan anchor biosynthesis class K)
- PPM1F (protein phosphatase, Mg2+/Mn2+ dependent 1F)
- RANBP9 (RAN binding protein 9)
- RSPH6A (radial spoke head 6 homolog A)
- SEC24B (SEC24 homolog B, COPII component)
- SPTSSB (serine palmitoyltransferase small subunit B)
- SRD5A3 (steroid 5 alpha-reductase 3)
- TUBD1 (tubulin delta 1)
